Organism: Homo sapiens
Source: Harmonizome dataset InterPro Predicted Protein Domain Annotations
Set type: protein domain
Association: protein-protein domain associations by sequence similarity to domain signatures
Measurement: association by computational motif search

Genes (8):
- A2M (alpha-2-macroglobulin)
- A2ML1 (alpha-2-macroglobulin like 1)
- C3 (complement C3)
- C4A (complement C4A (Chido/Rodgers blood group))
- C4B_2 (complement component 4B (Chido/Rodgers blood group), copy 2)
- C5 (complement C5)
- CD109 (CD109 molecule)
- CPAMD8 (C3 and PZP like alpha-2-macroglobulin domain containing 8)

Gene set: Alpha-2-macroglobulin, N-terminal 2
Link: https://www.ebi.ac.uk/interpro/entry/IPR011625
